Set: abnormality of the vertebral column
Species: Homo sapiens
Database: Harmonizome dataset GWASdb SNP-Phenotype Associations
Description: Any abnormality of the vertebral column. (Human Phenotype Ontology, HP_0000925)
Link: http://jjwanglab.org/gwasdb/gwasdb2/gwasdb2/go_trait/HP:0000925
Set type: phenotype
Association: gene-phenotype associations by manual GWAS curation
Measurement: genetic association by data aggregation from genome-wide association and other genetic association studies

Genes (458):
HLA-DRA, MICA, IL23R, UQCC1, STAT4, TSBP1, LPP, ATG16L1, TMC1, NOTCH4, PLEKHG1, B4GALNT3, PCDH9, SLC5A12, TNXB, ERAP1, BLTP1, CDH23, THSD7B, SORCS3, FARS2, POLR1D, SGPL1, HLA-DPA1, BCHE,
ADGRG6, GMDS, OTUD3, ATXN2, ITGAM, ERBB3, BAG6, TAP2, TRIM31, TNFRSF1A, MCCD1, CARINH, KIF21B, HLA-F-AS1, EHMT2, CLEC16A, HLA-DMB, C2, NAA25, CD58, NKX2-3, ETS1, HLA-DPB1, CTSH, HLA-DQA2,
HLA-DQB2, IL13, HLA-DRB4, EVI5, TAGAP, CDKAL1, ZGPAT, CFB, CTNNA3, TRAF1, LOC100294145, TNFSF14, AHI1, TNPO3, LACC1, BTNL2, PUS10, TNIP1, HLA-DQA1, TNFAIP3, GSDMB, CSMD1, CEP43, MST1, MMEL1,
BACH2, GLIS3, ANKRD55, CD86, SIRPG, IL2RA, HLA-DMA, CCR6, CD69, IFIH1, PRKD2, CYP24A1, METTL1, CDSN, PSORS1C1, POU5F1, CTLA4, CAST, NELFE, CBLB, STAT3, SP140, PTPN2, TNFSF15, TCF19,
SLC30A7, EXOC1, KIF1B, BANK1, RNF5, BRD2, NCOA5, SPRED2, PPT2, ZMIZ1, STAT2, LOC100506459, DSCAM, ITLN1, JAZF1, ATXN2L, HORMAD2, INAVA, AGAP2, SBNO2, DHX16, ICOSLG, AGER, CD247, TIMMDC1,
MALT1, IGF2, CD6, DSCAML1, PHRF1, DKKL1, ZNF767P, MAPK1, SKAP2, ICOS, RNASEL, PXK, PLEK, PVT1, ARHGAP31, CD40, SPATA2, CD226, MERTK, MPV17L2, CLECL1, SLC17A2, C6orf15, ADAD1, ANO6,
IL7R, SLC15A2, BATF, UBASH3A, CIMAP1B, LOC100506047, MLANA, PRKN, ZFP90, SLC44A4, LBX1, IL17REL, MACIR, FAM107A, HLA-F, ZWINT, RPS6KB1, ANTXR2, KCNMA1, ZBTB46, MANBA, SOX5, PRRC2A, HSPA1L, WHR1,
MGAT5, EPS15L1, SKIC2, HCG22, PRKRA, HACE1, SPEF2, SAE1, AK5, SUMF1, MSH5, MYNN, TMEM39A, SNHG28, MPHOSPH9, CLSTN2, GPC6, SYK, ZNF433, GRB10, VAV2, GPC5, ARHGEF10, CARD9, PVR,
BTN2A1, KANK1, MUCL3, UGT3A2, LEKR1, NDFIP1, PDZRN4, PFKP, ASAP1, LINC01551, DNAJB11, PDE10A, RAPGEF5, FCRL3, RPL5, SLC17A3, RELN, RREB1, NRXN1, MOG, PLCL2, EGFL6, ALPK2, PIGQ, CHST12,
MALRD1, STOX1, C1GALT1, NLRP11, TRIM2, RAB40C, CARMIL1, SLC24A3, LMBRD2, TIAM1, TOGARAM2, TLL1, PCSK5, MYH14, YWHAG, AXDND1, MET, MYT1, OPCML, TG, KPNB1, NCKAP5, ARL8B, IL12A, LOC100506023,
GPR75-ASB3, ALX4, GNA12, EYS, SAMD12, POPDC3, VTI1A, POU2F3, FHIT, COLEC12, CSF2RB, DDX39B, IMMP2L, HSDL1, ETV6, CDH18, PCDH7, LIMCH1, DYSF, DIPK1A, ELMO1, ERBB4, PHACTR2, HS6ST3, TRIM10,
HDAC9, SDCBP2, NXN, TBC1D4, CLDN14, RNF213, PARD3B, TNKS, SMAD3, EFNA5, APBB1IP, MCTP2, CNDP2, GRM7, DGKQ, DPPA2, PKIA, HEMK1, RBMS3, CCHCR1, MAML3, NKAIN2, GATC, CYFIP1, ALDH1A2,
EVA1A, HSD17B2, CD300A, GRAMD1B, ZNF423, NSD1, CASK, COL27A1, SLIT3, HLA-B, NPHS2, DENND1A, ERG, TGFBR3, LRRC4C, PSORS1C2, ANKRD26P3, GRIK1, NRG1, GALNT17, CTNND2, STX8, E2F5, MAGEB10, TNP2,
KRT73, RBFOX1, TRAPPC9, ST6GALNAC3, LOC388210, CACNA2D1, CPVL, MUC22, PTCHD1-AS, CPE, KSR2, ARHGEF12, TIRAP, CADM2, MUC21, SYN3, ZBTB20, CRACD, CPNE4, AACS, GRID1, RIN2, TFB1M, BABAM2, ARHGEF3,
TRIM26, ASB3, MAGI2, APOM, DNAAF4, A2ML1, EPHA5, PLXNA2, CNTN6, ROBO2, CNTNAP2, OSBP2, PTPN1, NCF4, IL6, EPHA6, SFSWAP, EIF4G1, LOC158435, RPS6KA1, ARHGAP17, PPP3CA, ZFP69, RIPK4, PTPRM,
SARM1, IL7, TEKTL1, RAB3B, LSS, HNRNPLL, RRP1B, ALK, ARMC9, GFI1, KDM4C, AGBL1, TSPAN16, IRAK2, GRIK4, GIMAP1-GIMAP5, NOL10, ZNF704, TENM4, CENPM, AGPAT1, CHODL, RSPO2, NPAS3, C1QB,
SUSD3, DOCK2, SORBS2, CADPS2, FBXO32, USP8, HPGDS, DNM3, LRRK1, UNC5B, MCM3AP, PTGER3, TMEM97, CTNNA2, ICAM3, EML6, BACE2, CSRP1, PDZD2, TSHZ2, CDH11, FBN2, TTYH2, PRKG1, LOC100506274,
CCDC162P, CDH13, IL12RB2, HAPLN1, COL25A1, BEAN1, ATP6V1B1, AMPH, DKK3, PCNT, USP47, KCNT2, PAK5, AGTR1, TNIK, MGAT5B, TAFA1, GABRB1, FAT1, KCTD10, DIRC3, CGN, MXD1, HDGFL3, DIAPH1,
HIVEP3, CYB5B, LOC440600, EGFR, KLRB1, FANCL, STK39, NFYC
